Gene group: AEBS complex subunits
Species: Homo sapiens
Database: HGNC gene groups
Description: The microsomal antiestrogen binding site (AEBS) comprises enzymes involved in the last stages of cholesterol biosynthesis. References: PMID:15175332, PMID:11003145, PMID:39293500.
Identifier: HGNC group 3627

Members (3):
- DHCR24 (24-dehydrocholesterol reductase)
- DHCR7 (7-dehydrocholesterol reductase)
- EBP (EBP cholestenol delta-isomerase)
